abnormally decreased number of retinal rod cell
Xenopus tropicalis, Xenbase phenotype annotations

The presence of a reduced number of retinal rod cell.

Identifier: XPO:0131364
Synonyms: Reduced number of retinal rod cell

Genes whose perturbation gives this phenotype (1):
- mtnr1a (melatonin receptor 1A): CRISPR PMID:32792587
